Organism: Drosophila melanogaster
Source: Gene Ontology annotations
Aspect: molecular function
Evidence codes: IBA biological aspect of ancestor; IEA electronic annotation

Genes annotated directly (1):
- RhoGDI (RhoGDI): enables, IEA; IBA

GO term: Rho GDP-dissociation inhibitor activity
Prevents the dissociation of GDP from the small GTPase Rho, thereby preventing GTP from binding.
Identifier: GO:0005094
Parent terms: is a GDP-dissociation inhibitor activity
